GO term: negative regulation of myeloid cell differentiation
Species: Danio rerio
Database: Gene Ontology annotations
Description: Any process that stops, prevents, or reduces the frequency, rate or extent of myeloid cell differentiation.
Identifier: GO:0045638
Synonyms: down regulation of myeloid cell differentiation; down-regulation of myeloid cell differentiation; downregulation of myeloid cell differentiation
Parent terms: is a negative regulation of cell differentiation; is a regulation of myeloid cell differentiation
Regulates: negatively regulates myeloid cell differentiation
Child terms with annotated genes: negative regulation of myeloid leukocyte differentiation (7); negative regulation of erythrocyte differentiation (1)
Aspect: biological process
Evidence codes: IMP mutant phenotype

Genes annotated directly (2):
- irf4a (interferon regulatory factor 4a): acts upstream of or within, IMP PMID:26300447
- smyd5 (SMYD family member 5): acts upstream of or within, IMP PMID:27377701

Further genes annotated to more specific terms (7):
fbxw7, gpr137ba, irf2bp2b, qki2, qkia, spi1b, tmem178a
